Generalized clonic seizure
Homo sapiens, Human Phenotype Ontology gene annotations

Generalized clonic seizure is a type of generalized motor seizure characterized by sustained bilateral jerking, either symmetric or asymmetric, that is regularly repetitive and involves the same muscle groups.

Identifier: HP:0011169
Synonyms: Generalised clonic seizure; Generalised clonic seizures; Generalised onset clonic seizure; Generalised-onset clonic seizure; Generalized clonic seizures; Generalized onset clonic seizure
Parent terms: is a Clonic seizure; is a Generalized-onset motor seizure

Genes with this phenotype in their diseases (38):
- PSAP (prosaposin): combined PSAP deficiency (OMIM:611721)
- CACNA1E (calcium voltage-gated channel subunit alpha1 E): Early infantile developmental and epileptic encephalopathy (ORPHA:1934, occasional)
- GRIN1 (glutamate ionotropic receptor NMDA type subunit 1): Early infantile developmental and epileptic encephalopathy (ORPHA:1934, occasional)
- NEUROD2 (neuronal differentiation 2): Early infantile developmental and epileptic encephalopathy (ORPHA:1934, occasional)
- GABRG2 (gamma-aminobutyric acid type A receptor subunit gamma2): Dravet syndrome (ORPHA:33069, frequent)
- PCDH19 (protocadherin 19): PCDH19 clustering epilepsy (ORPHA:714652, frequent); Dravet syndrome (ORPHA:33069, frequent)
- SLC32A1 (solute carrier family 32 member 1): Early infantile developmental and epileptic encephalopathy (ORPHA:1934, occasional)
- GABRA1 (gamma-aminobutyric acid type A receptor subunit alpha1): Dravet syndrome (ORPHA:33069, frequent)
- SCN9A (sodium voltage-gated channel alpha subunit 9): Dravet syndrome (ORPHA:33069, frequent)
- KCNT1 (potassium sodium-activated channel subfamily T member 1): developmental and epileptic encephalopathy, 14 (OMIM:614959, 1/8)
- DPM2 (dolichyl-phosphate mannosyltransferase subunit 2, regulatory): Congenital muscular dystrophy with intellectual disability and severe epilepsy (ORPHA:329178, frequent)
- LGI1 (leucine rich glioma inactivated 1): Early infantile developmental and epileptic encephalopathy (ORPHA:1934, occasional); developmental and epileptic encephalopathy 121 (OMIM:621475, 1/1)
- CASK (calcium/calmodulin dependent serine protein kinase): Early infantile developmental and epileptic encephalopathy (ORPHA:1934, occasional)
- ACSF3 (acyl-CoA synthetase family member 3): Combined malonic and methylmalonic acidemia (ORPHA:289504, occasional); combined malonic and methylmalonic acidemia (OMIM:614265)
- TRIM8 (tripartite motif containing 8): Early infantile developmental and epileptic encephalopathy (ORPHA:1934, occasional)
- KCNQ2 (potassium voltage-gated channel subfamily Q member 2): Self-limited infantile epilepsy (ORPHA:306, frequent)
- SCN1A (sodium voltage-gated channel alpha subunit 1): developmental and epileptic encephalopathy, 6A (OMIM:607208, 2/7); Dravet syndrome (ORPHA:33069, frequent)
- PIGP (phosphatidylinositol glycan anchor biosynthesis class P): Early infantile developmental and epileptic encephalopathy (ORPHA:1934, occasional)
- SLC25A22 (solute carrier family 25 member 22): Early infantile developmental and epileptic encephalopathy (ORPHA:1934, occasional)
- SCN1B (sodium voltage-gated channel beta subunit 1): Early infantile developmental and epileptic encephalopathy (ORPHA:1934, occasional); Dravet syndrome (ORPHA:33069, frequent)
- RHOBTB2 (Rho related BTB domain containing 2): Early infantile developmental and epileptic encephalopathy (ORPHA:1934, occasional)
- ELFN1 (extracellular leucine rich repeat and fibronectin type III domain containing 1): Dursun-Ozgul neurodevelopmental syndrome (OMIM:621344, 1/2)
- PIGQ (phosphatidylinositol glycan anchor biosynthesis class Q): Early infantile developmental and epileptic encephalopathy (ORPHA:1934, occasional)
- PNKP (polynucleotide kinase 3'-phosphatase): Early infantile developmental and epileptic encephalopathy (ORPHA:1934, occasional)
- ARX (aristaless related homeobox): Early infantile developmental and epileptic encephalopathy (ORPHA:1934, occasional)
- GNAO1 (G protein subunit alpha o1): Early infantile developmental and epileptic encephalopathy (ORPHA:1934, occasional)
- GRM7 (glutamate metabotropic receptor 7): Early infantile developmental and epileptic encephalopathy (ORPHA:1934, occasional)
- SCN2A (sodium voltage-gated channel alpha subunit 2): Self-limited infantile epilepsy (ORPHA:306, frequent); Early infantile developmental and epileptic encephalopathy (ORPHA:1934, occasional); Dravet syndrome (ORPHA:33069, frequent)
- SIK1 (salt inducible kinase 1): Early infantile developmental and epileptic encephalopathy (ORPHA:1934, occasional)
- SCN8A (sodium voltage-gated channel alpha subunit 8): developmental and epileptic encephalopathy, 13 (OMIM:614558, 1/7); Self-limited infantile epilepsy (ORPHA:306, frequent)
- PRRT2 (proline rich transmembrane protein 2): Self-limited infantile epilepsy (ORPHA:306, frequent)
- DMXL2 (Dmx like 2): Early infantile developmental and epileptic encephalopathy (ORPHA:1934, occasional)
- CDKL5 (cyclin dependent kinase like 5): Early infantile developmental and epileptic encephalopathy (ORPHA:1934, occasional)
- SATB1 (SATB homeobox 1): KOHLSCHUTTER-TONZ SYNDROME-LIKE (OMIM:619229, 2/25)
- GRIN2A (glutamate ionotropic receptor NMDA type subunit 2A): Landau-Kleffner syndrome (ORPHA:98818, occasional)
- WWOX (WW domain containing oxidoreductase): developmental and epileptic encephalopathy, 28 (OMIM:616211, 1/26)
- KCNQ3 (potassium voltage-gated channel subfamily Q member 3): Self-limited infantile epilepsy (ORPHA:306, frequent)
- KCNA1 (potassium voltage-gated channel subfamily A member 1): Early infantile developmental and epileptic encephalopathy (ORPHA:1934, occasional)
